CINCA syndrome
Homo sapiens, DISEASES (Jensen lab), knowledge channel; confidence from 1 to 5

An autoimmune disease characterized by neonatal onset of cutaneous symptoms, chronic meningitis, and joint manifestations with recurrent fever and inflammation that has material basis in heterozygous mutation in the NLRP3 gene on chromosome 1q.

Identifier: DOID:0090029
Synonyms: CAPS3; chronic infantile neurological cutaneous and articular syndrome; chronic infantile neurological cutaneous articular syndrome; chronic infantile neurologic cutaneous and articular syndrome; chronic neurologic cutaneous and articular syndrome; CINCA
Parent terms: is a autosomal dominant disease; is a autoimmune disease; is a Cryopyrin-Associated Periodic Syndromes

Genes annotated directly (3):
- NLRP3 (NLR family pyrin domain containing 3): confidence 5, MedlinePlus
- SAA2 (serum amyloid A2): confidence 4, AmyCo
- SAA1 (serum amyloid A1): confidence 4, AmyCo
